SW480
Homo sapiens, Harmonizome dataset CCLE Cell Line Gene Mutation Profiles

Set type: cell line
Association: gene-cell line associations by mutation of gene in cell line
Measurement: gene mutation by hybrid capture sequencing

Genes (116):
EP300, CSNK1A1L, GPC3, GRAMD1B, STRADB, ERBB2, MAP3K21, NPAP1, ECM1, RPS6KL1, CARD10, TGFBR1, KAT6B, CEP43, MAPK11, EPS15, ISG15, PIKFYVE, VRK2, PRKDC, MAP3K14, RHPN2, RIPK2, MAP3K1, TG,
CTBP2, RAPGEF2, TRPS1, AKAP12, AURKC, ADAM28, GRIA3, MSMB, TIAM1, HDAC2, MYB, CNTN5, PGGT1B, NFIA, AKAP9, ADAM12, ATM, DCLK3, PAX3, RASGRF1, NAV3, PPARD, LRP2, NCAM1, MTUS2,
TET1, COL3A1, MECOM, LRGUK, MSH6, DYRK1A, MUC1, FGFR3, CXCL12, TTN, UNC13C, VEGFC, AKAP6, ARFGEF1, HIF1A, WNK4, STAT5A, BCL9, STK31, FBN2, ESR2, CHD9, ITPR2, DNAH8, BTG1,
ILK, CSNK1G3, RPS6KA6, RECQL4, EPHA8, DBF4, TRIM33, NR1H2, NEK3, RIOK1, KRAS, MSH3, NPR1, FLI1, PRRX1, PKHD1, SPEG, GUCY2C, NCOA3, FMN2, MYH11, PIK3C2G, ADAM32, ROS1, GLI3,
FN1, LAMA1, HNF1A, LRP1B, APC, MLLT6, NTRK2, RIMS2, CDK11B, IL1RAP, RPS6KA5, LRRK2, ADAM17, NYNRIN, NEK6, ALPK2
